Gene list: mutants
Species: Homo sapiens
Database: Harmonizome dataset GeneRIF Biological Term Annotations
Set type: biological term
Association: gene-biological term associations from literature-supported statements describing functions of genes
Measurement: association by literature curation

Genes (653):
PYCARD, CASP3, ITM2B, PSEN1, ETS1, DEFB4A, GUCA1A, MAP2K2, SPOP, PDGFRB, TP53, DOK7, APP, EXO1, YWHAZ, FLOT2, KCNQ2, SNCA, EPB42, CDK1, CSF1R, CLDN2, HSPA1A, JAK3, GJA1,
PARK7, ESR2, SERPINE1, TERF2, MTHFR, CDC42, TXNL4A, RELA, ALOX15, RDH12, PRKAR1A, SLC12A1, SUOX, FGF2, ERBB2, FLT3LG, PLAU, NFKBIA, TNFSF13, HR, NOTCH3, ABCB1, AQP2, ADAM12, XPO1,
KCNQ1, MAP2K1, TET2, IKBKB, CRYBB2, GPLD1, ZNF148, STAT3, NAT1, DCTN1, KIT, IDH2, FANCE, FLT3, DHFR, ADAMTS13, CXCR2, C4BPA, HNF4A, SULT1E1, RAD9A, JAK1, LRRK2, RUNX3, SCN1A,
COLQ, MAPT, JAK2, ABCA4, BTK, LTC4S, GJB3, ITGA2B, FOLR1, CSF2RB, TG, AGER, GALE, TIMM50, MICU2, VHL, ABCC6, TGFBI, VPS4A, ITGB3, NFKB2, PEX7, EIF2AK3, MOV10, CRYGD,
SMO, B2M, PHF8, ADSS2, CD40, HRAS, TPP1, SNRPE, MMP9, KIR3DL1, SLC10A2, MC4R, SLC40A1, SLC20A2, RAC1, CYP11B2, CSF2, GLB1, C1QB, GJC3, SETD7, TRPM7, CLCNKB, PTGS1, SKP2,
NR3C1, HSP90AA1, PTPRJ, MPPED2, CTSG, CD38, SETD2, HAMP, USP8, ADAM19, FXN, HNF1B, TOP1, GPR61, HPRT1, BCL10, SLC6A2, SERPINI1, DIO2, HSD11B1, BEST1, IL6, AGXT, ACY1, CLCN1,
CETP, TINF2, PTMA, NDUFA13, TNNI3, DCX, GSTM1, FEN1, LIG1, MT-ND1, GYPC, IL1A, LDLR, CAV1, ADIPOQ, FGFR2, CYP2C19, FKBP1A, GATA1, SLC4A1, GAN, KCNE1, SOCS3, ASPG, FGF1,
AVPR2, RAB27A, MYC, DGCR8, CXCL8, RBM8A, NRAS, SLC16A2, FTH1, RTN3, VCP, CYP1A2, GLRA1, HJV, SLC34A1, NLRP3, IDH1, HDAC8, PTPN1, KSR1, IRAK4, NKX2-5, FXYD2, ADSL, CHEK1,
BCL2, ST14, STAR, FSHR, PEX6, CDH1, ARF6, HLA-B, MSH2, IL1B, CTSL, APTX, CYP3A4, TPM2, NDP, PVALB, C1QA, ENG, CTSB, BMP4, TLR2, HDAC1, ERBB3, TNFSF13B, LEP,
CD40LG, NGFR, IL2RA, ATP7A, ITGB1, NEK7, MAPK14, NR2E3, MDM2, COL8A2, THRA, EPCAM, GATA2, MAP3K1, G6PC2, CST3, FUS, CASR, HLA-DRB1, IGF2R, MEN1, G6PD, ALOX5, C4B, UCP3,
MPG, RUNX1, NCOR1, SLC29A3, NOS2, CUL5, PDGFRA, SH3GL1, TTR, GH1, RS1, FLVCR1, NGF, MUTYH, PRKCD, E2F1, VKORC1, PTEN, GBP1, PRSS1, NOTCH4, TGM2, NEDD4L, HDAC4, AR,
CDKN2A, PSEN2, ADAR, CLCN5, CYP1A1, EIF4G1, OGN, TYMS, TRPV5, CA4, CBFB, CACNA1C, H2AX, PPARG, ATP2B2, CD81, ANP32CP, RAB1A, PSENEN, EGLN1, TRPC3, AICDA, FMO3, ATP8B1, ATP1A2,
TGM6, FGFR1, GLS2, PIK3R1, MCL1, SCN5A, FGFR3, PLXNB1, EED, MICU1, ABCG2, PRF1, BAX, CSNK2A1, BIRC5, STING1, TNFRSF1B, PQBP1, PPP1R12A, G6PC1, SLC28A3, POLL, GJC2, POR, EIF3E,
SPAST, BACE1, S100B, FREM1, IGFBP3, DUT, CYP2D6, TP73, PRLR, CFH, BIN1, TGM1, ADRB2, TUBA4A, MB, MTM1, CLOCK, NCK1, PLP1, CUL4A, MTOR, NDUFA1, PAX6, BCHE, CDK8,
CREB1, CTSS, LNPEP, KIF11, CHEK2, FOSB, APOA4, RAD51, GUCY2F, CBS, LHCGR, PTPN2, FDPS, SLC31A1, RTEL1, DCAF1, SPTLC2, GLA, ATP1A3, PLD2, CDH13, AVIL, CSNK2A2, ERCC5, SMAD4,
F9, VEGFA, CYP27A1, PTGS2, LGALS1, EGF, AXIN1, BMPR2, NHLRC1, THRB, HIF1A, KCNJ3, ADAM15, STAT1, GDF15, NPM1, PRMT1, MCHR1, POLB, SFRP1, VILL, GHSR, WNK4, MAPK1, ERP29,
CPA2, FZD4, MSX1, TLR4, DAXX, TOPBP1, GNRHR, HSP90AB1, APOA1, UMOD, LYNX1, RHO, RBPJ, ITGA5, CA2, TLR1, TP63, PRKAR1B, MUSK, NTRK1, CEACAM1, LAT, GNAS, HDAC2, NEFL,
CYP2C9, SOX10, CXCR4, NEWENTRY, C1QC, YWHAQ, TH, PRKCA, GNA12, TDP2, PCCB, TGFBR2, PRPH, NOTCH2, ABCB11, CRYAA, SLC19A3, RPSA, TERT, CSTB, CCN5, DNM2, CTNNB1, BNIP3, TREX1,
LPL, TNNC1, CP, ERBB4, PKLR, MKKS, TNFRSF1A, ACTN4, CRYAB, CUL4B, ALDOB, PRRT2, DAP, BRCA2, CFTR, REST, TMOD1, CREBBP, NOTCH1, HRK, PIK3CA, TM7SF2, STS, F5, GNA11,
DCLRE1A, FOXP1, RBBP8, EPHX2, GSTT1, ZBTB16, NEB, KHDRBS1, TNPO3, SPINK1, PKD2, SUMO1, DLD, ICOSLG, BMAL1, MEFV, MBL2, PALB2, BACH1, PEX1, MYB, PDCD6IP, SRC, IL9R, IGBP1,
BSCL2, GAK, NUP62, CCS, KDR, BST2, PLSCR3, NEK6, NF1, STX11, NMNAT1, FADD, PRKCG, BRAF, CDO1, BLM, MAPK3, AVP, ATL1, REN, ARRB2, DNAJB6, ARL6, F11, ASL,
PHOX2B, NHERF1, GJB2, PML, VPS4B, CAV3, DES, TSHR, STUB1, ABCC8, ME1, SLC6A8, RAG1, CBL, KCNH2, FIS1, TSC2, AKAP1, RAB7A, MYCN, KCNK18, SERPINC1, BTC, FLCN, CD274,
ELANE, AGTR1, PTPN11, AKR1C2, RAF1, SFTPA2, PITX2, CAMK4, EIF4E, LTA4H, VDR, COMMD1, GLI3, SLC26A4, BRCA1, EPOR, CHM, FLNB, MET, HLA-A, EGFR, GLUD2, SLAMF1, GJA8, SOD1,
CCND1, PF4, NOD2, IAPP, PTPRT, ACE, ALS2, PSTPIP1, GRM2, LMNA, KCNA5, EFNA3, KCNJ5, FBLN5, RBP2, RNASE1, F11R, GAB2, WNT5A, ADAM10, ATP7B, MMP14, KRAS, DDB1, NFKB1,
AKT1, PEPD, EIF2S1, ESR1, CEBPA, SERPINA1, RHOA, ABL1, TBXA2R, PERP, VWF, ERCC6, TMEM8B, ALPL, JUN, CENPU, HMGCL, PRKN, SERPINB7, BCR, ALK, CCND3, MPO, CDK11B, C3,
APOBEC3G, ATF3, GOLM1, HSPB1, ITK, PKD1, TRPM6, PAH, LTF, EHMT2, TNNT2, SOS1, CACNA1A, STK11, LARS1, PDCD6, CRISP2, CDKN1A, MAP3K5, PRNP, PINK1, RET, MTNR1B, GJB1, SAR1A,
SNAI2, BECN1, CA3
